microRNA set: negative regulation of prostatic bud formation (GO:0060686)
Species: Rattus norvegicus
Database: miEAA, GO Annotations indirect mature

microRNAs (1):
rno-miR-30b-5p
